# ABpra(WBbt:0006581)

Organism: Caenorhabditis elegans
Source: WormEnrichr library Anatomic Associations WormBase 2018
Set type: genes associated with an anatomical structure

Genes (19):
- ceh-13 (Homeobox protein ceh-13)
- hlh-25 (Helix-loop-helix protein 25)
- hlh-26 (Helix-loop-helix protein 26)
- hlh-27 (BHLH domain-containing protein)
- hlh-29 (BHLH domain-containing protein)
- inx-3 (Innexin-3)
- mes-3 (Polycomb protein mes-3)
- mom-2 (Protein mom-2)
- mrg-1 (Mortality factor related protein 1)
- nhr-2 (Nuclear hormone receptor family member nhr-2)
- plp-1 (Transcriptional activator plp-1)
- ref-1 (Regulator of fusion ref-1)
- scc-1 (Sister chromatid cohesion protein 1)
- sdz-33 (F-box associated domain-containing protein sdz-33)
- sdz-36 (SKN-1 Dependent Zygotic transcript)
- sdz-4 (F-box domain-containing protein)
- sun-1 (Sun domain-containing protein 1)
- ten-1 (EGF-like domain-containing protein;Teneurin-1;Tox-GHH domain-containing protein)
- wee-1.1 (Membrane-associated tyrosine- and threonine-specific cdc2-inhibitory kinase wee-1.1)
